Organism: Mus musculus
Source: TFLink, small- and large-scale evidence

Targets (1):
Cetn2

Transcription factor: Xpc (xeroderma pigmentosum, complementation group C)
